Organism: Rattus norvegicus
Source: Rat Genome Database Pathway Ontology annotations
Evidence codes: IEA electronic annotation

Genes annotated directly: IEA from KEGG (119):
Nfkbib, Igtp, Pla2g12a, RT1-Db1, Pla2g6, Mapk10, Cd40, Il10ra, Pik3r2, Ly96, Traf6, Pik3ca, Chuk, Pla2g2c, Pla2g4b, Lamc1, Pla2g2a, RT1-Bb, Cyct, Lamb3, Tnf, Hspa1l, Casp9, Jak2, Bcl2l1,
Il10rb, Pla2g4f, Pla2g5, Tnfrsf1a, Mapk9, Gnao1, Irak1, Mapk13, RT1-Ha, RT1-DOa, Gnai2, Lamc3, Ccr5, Birc3, Bad, Stat3, Nfkb1, Gnai3, Jak1, Bcl2, Akt2, Pla2g4e, Pla2g4a, Pla2g10, Akt3,
Stat1, Nfkbia, Pik3r5, Rela, Map2k3, Ifngr2, Casp3, Pla2g2f, Alox5, RT1-DMa, Mapk8, Tlr11, RT1-DMb, Irak4, Il12b, RT1-DOb, Pla2g12b, Cycs, Mapk14, Mapk12, Pik3cd, Lamb2, Pla2g1b, Tgfb3, Tgfb1,
Cd40lg, Ikbkb, Lamc2, Birc2, Pla2g3, Tlr4, Xiap, Ldlr, Il10, Ppif, Casp8, Nos2, Ciita, Hspa1a, Socs1, Lama2, Pik3r1, Map3k7, Hspa2, Hspa1b, Mapk11, Myd88, Ifng, Map2k6, Lama1,
Itgb1, Tgfb2, Il12a, Pik3cb, Pik3r3, Tlr2, RT1-Da, RT1-Ba, Ikbkg, Itga6, Akt1, Mapk3, Pla2g2d, Mapk1, Gnai1, Ifngr1, Hspa8, Lama5, Pdk1

Pathway: toxoplasmosis pathway
Toxoplasma gondii, whose hosts include various warm-blooded species including humans, is the causative agent of toxoplasmosis. The infection interferes with a number of host pathways; in its most severe manifestations it can be fatal.
Identifier: PW:0001052
Synonyms: Toxoplasma gondii infection pathway
Parent terms: is a infectious disease pathway
